Organism: Homo sapiens
Source: Harmonizome dataset GeneRIF Biological Term Annotations
Set type: biological term
Association: gene-biological term associations from literature-supported statements describing functions of genes
Measurement: association by literature curation

Genes (2):
PPARGC1A, MIR27B

Gene set: lipidmetabolism
The chemical reactions and pathways involving lipids, compounds soluble in an organic solvent but not, or sparingly, in an aqueous solvent. Includes fatty acids; neutral fats, other fatty-acid esters, and soaps; long-chain (fatty) alcohols and waxes; sphingoids and other long-chain bases; glycolipids, phospholipids and sphingolipids; and carotenes, polyprenols, sterols, terpenes and other isoprenoids. (Gene Ontology, GO_0006629)
